# Tyrphostin AG-213

Organism: Homo sapiens
Source: DSigDB
Evidence: PubChem bioassay activity

Targets (13):
- CYP1A2 (cytochrome P450 family 1 subfamily A member 2)
- NFKB1 (nuclear factor kappa B subunit 1): Potency 5.6234 uM
- MAPK1 (mitogen-activated protein kinase 1): Potency 15.8489 uM
- MAPT (microtubule associated protein tau): Potency 15.8489 uM
- GAPDH (glyceraldehyde-3-phosphate dehydrogenase)
- POLK (DNA polymerase kappa): Potency 1.4125 uM
- HPGD (15-hydroxyprostaglandin dehydrogenase): Potency 8.9125 uM
- CYP2C19 (cytochrome P450 family 2 subfamily C member 19): Potency 25.1189 uM
- TDP1 (tyrosyl-DNA phosphodiesterase 1): Potency 18.8375 uM; Potency 29.8554 uM
- HIF1A (hypoxia inducible factor 1 subunit alpha): Potency 10.0 uM
- ALOX15 (arachidonate 15-lipoxygenase): Potency 1.9953 uM; Potency 3.9811 uM
- ALOX12 (arachidonate 12-lipoxygenase, 12S type): Potency 12.5893 uM
- CYP3A4 (cytochrome P450 family 3 subfamily A member 4): Potency 12.5893 uM; Potency 15.8489 uM
